microRNA set: response to far red light (GO:0010218)
Species: Arabidopsis thaliana
Database: miEAA, GO Annotations indirect mature

microRNAs (2):
ath-miR396b-5p, ath-miR396a-5p
